# ROR1 (ROR family WNT receptor 1)

Organism: Homo sapiens
Source: KEA3, HIPPIE library
Content: binding partners from HIPPIE

Interacting proteins (26):
APP DUSP18 DUSP19 DUSP21 DUSP29 EGFR ERBB3 ILKAP MFHAS1 MORC3 NGF PIK3R1 PLEC PPM1B PPM1F PTPN6 PTPRR RNF123 SERPINB13 SRC STYX TBC1D1 TBC1D4 TMEM17 TRIM21
WNT5A
